GO term: metanephric epithelium development
Species: Bos taurus
Database: Gene Ontology annotations
Description: The process whose specific outcome is the progression of an epithelium in the metanephros over time, from its formation to the mature structure. An epithelium is a tissue that covers the internal or external surfaces of an anatomical structure.
Identifier: GO:0072207
Parent terms: is a kidney epithelium development; part of metanephros development
Child terms with annotated genes: metanephric tubule development (7); metanephric nephron epithelium development (7)
Aspect: biological process
Evidence codes: IEA electronic annotation; ISS sequence or structural similarity

Genes annotated directly (3):
- OSR1 (odd-skipped related transcription factor 1): involved in, ISS; IEA
- PAX2 (paired box 2): involved in, IEA
- WT1 (WT1 transcription factor): involved in, IEA

Further genes annotated to more specific terms (6):
CALB1, HES1, LGR4, PKD1, POU3F3, UMOD
